microRNA set: Pde5a
Species: Mus musculus
Database: miEAA, miRTarBase mature

microRNAs (2):
mmu-miR-1251-5p mmu-miR-297a-5p
